viable (part 3 of 7)
Drosophila melanogaster, FlyBase phenotype annotations (phenotypic class, or the anatomical structure affected)

A phenotype that is survival to mature adulthood, where mature is defined as after adult stage A3 (FBdv:00006012).

Identifier: FBcv:0000349
Parent terms: is a phenotypic class
Child terms with annotated genes: partially lethal - majority live (159)
Aspect: phenotypic class

Genes whose perturbation gives this phenotype, continued:
- TORIP: TORIP<Δ11> PMID:34313336
- pie: pie<EB3> PMID:14668372
- CG7715: CG7715<MI04508-GFSTF.0-X> PMID:25824290
- Syn: Syn<79> PMID:15255973; Syn<f04401>; Syn<97> PMID:15255973; 1 more
- lmgA: lmgA<d09381>
- CG17361 (uncharacterized protein): BEAF-25<c05438>
- sn: sn<P1>; sn<AL2>; sn<63a> (female); 5 more
- CG32249 (uncharacterized protein): CG32249<e02744>
- Tak1: Tak1<unspecified> PMID:11825878; Tak1<179> PMID:16763552; Tak1<G14> PMID:16079232
- bol (boule): bol<M-introns.KO> PMID:33177084; bol<EY09688>; bol<intron3.KO> PMID:33177084; 1 more
- Tsp33B: Tsp33B<EY16044>
- CG11598: CG11598<f00150>
- ATPsyndelta: ATPsynδ<f04497>
- Alh: Alh<y+> PMID:15258852; Alh<A7.6B> PMID:22413086; Alh<EY11091>; 7 more
- CG7872: CG7872<EY05079>
- SkpA: SkpA<G49> PMID:12401167; SkpA<J6> PMID:12401167; SkpA<GD65> PMID:24948796
- Mkp3: Mkp3<M76-R2b> PMID:15704110; Mkp3<P3> PMID:14701731
- Sirt2 (Sirtuin 2): Sirt2<5B-2-35> PMID:32589908
- nord: nord<MI06414> PMID:35037619; nord<3D> PMID:35037619; nord<22A> PMID:35037619
- nes: nes<f07294>; nes<CB05687> PMID:17194782
- gl(2L)37-36: gl(2L)37-36<2L-37-36>
- Glut4EF: Glut4EF<10477> PMID:18245850
- CG31406: CG31406<SK4> PMID:29051389; CG31406<SK7> PMID:29051389
- inaE: inaE<d06177>; inaE<Exc.90.1> PMID:33912677; inaE<EY07741>
- Unc-115a: Unc-115a<KG03651> PMID:17505850
- cv-d: cv-d<H209>; cv-d<13> PMID:22573617; cv-d<1> PMID:22573617; 1 more
- mis: mis<1> (male)
- nod: nod<143> PMID:23173088; nod<EY01772>; nod<f04008>
- lncRNA:TS2: lncRNA:TS2<KO> PMID:27516619
- oop: oop<1> PMID:9539434
- Efa6: Efa6<c00953>; Efa6<GFP-C> PMID:19429710
- E(To)9 (E(To)9): E(To)9<9> PMID:11454766
- mst (misato): mst<f07363>
- Mdr65: Mdr65<KO> PMID:29056374
- Coq3: Coq3<f00877>
- Cbl: Cbl<EY11427>
- Ndg: Ndg<2> PMID:30260959; Ndg<ΔRod-G3.3> PMID:30260959; Ndg<ΔRod-G3.1> PMID:30260959; 4 more
- unc-13: unc-13<f07072>
- Cpr67B: Cpr67B<c06585>
- Su(ro<DOM>)519: Su(ro<DOM>)519<519> PMID:11063695
- Col4a1: Col4a1<EY15460>
- SC35 (SR family splicing factor SC35): SC35<EY07391>; SC35<KG02986> PMID:31292260
- l(3)87Df: l(3)87Df<EY12045>
- Gyc89Da: Gyc89Da<e01821>
- trio: trio<S036810> PMID:10798397
- mus302: mus302<ZIII-2530> PMID:15166149; mus302<Z1882> PMID:15166149; mus302<Z6004> PMID:15166149; 4 more
- TfIIEbeta: TfIIEβ<e00364>
- CG2921: CG2921<EY11613>
- lab (labial): lab<PL00449>
- Cyp6t3: Cyp6t3<Cr1> PMID:35991292; Cyp6t3<Cr3> PMID:35991292; Cyp6t3<Cr2> PMID:35991292; 8 more
- CG17568 (uncharacterized protein): CG17568<c04713>
- CG13455: CG13455<EY04212>
- mu2: mu2<PL00250>
- CG13928: CG13928<EY11986>; CG13928<T190-32-2>
- Rsph9 (Radial spoke head protein 9): Rsph9<Δ235> PMID:31281031
- ge: ge<1>
- Smyd4-3: Smyd4-3<f02286>
- ap (apterous): ap<c1.60c> PMID:26468882; ap<34.1> PMID:26468882; ap<MM> PMID:18202363; 2 more
- Pcd: Pcd<d02688>
- da: da<lyh> PMID:11731451
- GalT1: GalT1<f04299>
- PQBP1: PQBP1<PL00109> PMID:26002102; PQBP1<PL00109>
- CSN5 (COP9 signalosome subunit 5): CSN5<ex15> PMID:12397113; CSN5<ex27> PMID:12397113
- Bacc: Bacc<CC00719> PMID:17194782; Bacc<EY11068>
- CG15905: CG15905<f04600>
- tlc: tlc<3>; tlc<2>
- CG11370: CG11370<PL00584>
- Su(rst)D124: Su(rst)D124<D124> PMID:10978286
- cib: cib<E10> PMID:11030623; cib<P> PMID:11030623; cib<P> PMID:10623899
- CG17917: CG17917<f06982>
- Spt-I: Spt-I<KG06460> PMID:30778062
- CR18228: CR18228<d07873>
- hppy: hppy<Δ1> PMID:26364751; hppy<Δ2> PMID:26364751; hppy<EP-704> PMID:21267071
- CG5823: CG5823<f04935>; CG5823<EY15491>
- Ca-alpha1T: Ca-α1T<d02621>
- Abp1: Abp1<f05024>
- Pdh: Pdh<PL00234>
- GstE7: GstE7<EY09142>; GstE7<e01100>
- CG31898: CG31898<e03937>
- CG15674: CG15674<EY10312>
- Pat1: Pat1<e02477>; Pat1<EY15664>
- CG10413 (uncharacterized protein): CG10413<EP2164> PMID:12864912; CG10413<25> PMID:12864912
- tn: tn<f02741>
- per (period): per<01> PMID:3129662
- dia (diaphanous): dia<EY11231>
- Atpalpha: Atpα<Wee-P283> PMID:14668392; Atpα<EY02875>; Atpα<EY13069>; 3 more
- crq: crq<EY14489>
- P32: P32<f03188>
- Nse1 (Non-SMC element 1): Nse1<X1>; Nse1<X2>
- Su(var): Su(var)<1>
- CG10384 (uncharacterized protein): CG10384<f04349>
- IntS11: IntS11<StrepII-3XFLAG>; IntS11<StrepII-3XFLAG> PMID:40991927
- mtsh: mtsh<Z2-3484> PMID:20491580; mtsh<Z2-2620> PMID:20491580
- CG9698: CG9698<f05449>
- Grip91: Grip91<d09268>
- Mtpalpha: Mtpα<KO> PMID:22342726
- CG17625: CG17625<f07631>
- mus212: mus212<ZII-4368> PMID:15166149; mus212<ZII-1436> PMID:15166149
- CG32813: CG32813<EY07727>
- CG1602: CG1602<f05157>; CG1602<e01855>
- Akr1B: Ar1<PL00034>; Ar1<EY07011>; Ar1<G00112>
- FucT6: Fut6<e02394>
- Usp14 (Ubiquitin specific protease 14): Usp14<Δ32> PMID:31974276; Usp14<KK102888> PMID:25806519; Usp14<f00779> PMID:31974276; 2 more
- B9d1: B9d1<Δ1> PMID:27577095
- Dref: Dref<CB02226> PMID:17194782
- Kdm3: Kdm3<EY10122>; Kdm3<KO> PMID:28701701
- Ctu2: Ctu2<EY07140>
- CG9812: CG9812<d10315>
- RabX6: RabX6<EYFP> PMID:25942626; RabX6<Gal4-KO> PMID:33666175
- CG11168: CG11168<EY16053>
- CG1213: CG1213<c01845>
- Vps16B: Vps16B<1> PMID:21282466
- lncRNA:SMRG: lncRNA:SMRG<M> PMID:30526271
- CG32428: CG32428<c01528>
- Ca-Ma2d: Ca-Ma2d<EY09750>
- robo1: robo1<robo1> PMID:20144763; robo1<hy>; robo1<SD-CD8> PMID:19030109; 3 more
- CG13813: wall<20> PMID:39208453; wall<1> (dominant) PMID:39208453
- SF1 (Splicing factor 1): SF1<CB05052> PMID:17194782; SF1<G14313> PMID:31292260
- DIP-delta: DIP-δ<MI08287-GFSTF.1> PMID:25824290; DIP-δ<MI08287> PMID:25824290
- Naa80: Naa80<EY05087>
- CG10702: CG10702<f03893>
- CG13689: CG13689<e00773>
- wrm1 (wurmchen 1): wrm1<d02813>; wrm1<TwinStrep> PMID:32361005; wrm1<wt.2TST> PMID:32361005
- CG9147: CG9147<EY08825>
- corto: corto<82E.A46> PMID:9463384
- Su(rst)C134: Su(rst)C134<J88> PMID:10978286; Su(rst)C134<I47> PMID:10978286; Su(rst)C134<G30> PMID:10978286; 1 more
- CtsK1: CtsK1<03>; CtsK1<KG00154>
- CG9590: Fam114A<Δ43> PMID:39129673
- Su(rst)D121: Su(rst)D121<D121> PMID:10978286; Su(rst)D121<I42> PMID:10978286
- zih: zih<2R-91-38>; zih<2R-91-38> PMID:15166158
- CG2493: CG2493<c06582>
- CG9896: CG9896<EY08581>
- shakB: shakB<f00199>; shakB<2> PMID:1905747; shakB<2>; 4 more
- PpD6: PpD6<KG08989>
- gammaTub23C: γTub23C<+t9> PMID:7828594
- CG14971: CG14971<c02743>
- CG9164: CG9164<d01239>
- Task7: Task7<f05437>
- WDR79: WDR79<EY10247>
- ush: ush<DV1>; ush<E2> PMID:18773887; ush<TE99Z>; 6 more
- se: se<41d17>
- Samuel: Samuel<KG04270> PMID:17322404; Samuel<EY15876>; Samuel<KG05885> PMID:17322404
- cnn: cnn<mfs8> PMID:10357928; cnn<B4> PMID:10469591; cnn<mfs2> PMID:10357928; 9 more
- CG9117 (uncharacterized protein): CG9117<EY15305>
- Dyb: Dyb<11> PMID:30904609
- CG11906: CG11906<f00885>
- Dgat2: Dgat2<f03896>
- CG13373: CG13373<d01279>
- CG4101 (uncharacterized protein): CG4101<G2>
- Ets98B: Ets98B<f04695>
- CG5335: ctg<d30> PMID:18056421
- Fas1: Fas1<EY06622>
- CG13295 (uncharacterized protein): CG13295<CB04422> PMID:17194782; CG13295<EY09776>
- Uggt: Uggt<10-8> PMID:20078428
- ZnT35C: ZnT35C<mut1> PMID:16973896; ZnT35C<mut2> PMID:16973896
- Nrg (Neuroglian): Nrg<892> PMID:8478679; Nrg<ibx> PMID:10876654; Nrg<G00305>; 1 more
- primo-2 (primo-2): primo-2<f03836>
- Rab6: Rab6<D14E> PMID:10459009; Rab6<D3A> PMID:10459009; Rab6<D17E> PMID:10459009; 20 more
- Wdr82: Wdr82<EY08939>
- BG02601: BG02601<BG02601> PMID:17028343
- fd96Ca: fd96Ca<5nt> PMID:34409041
- Cad99C: Cad99C<57A> PMID:15708564
- Cpr11B: Cpr11B<f06525>
- Abd-B: Abd-B<iab9-x23-1> PMID:16453854; Abd-B<iab8-rv96> PMID:16453854; Abd-B<iab8-rv175> PMID:16453854; 12 more
- Su(rst)B16: Su(rst)B16<B16> PMID:10978286
- CG42703: CG42703<R2>; CG42703<R3>
- Trxr1: Trxr1<CA06750> PMID:17194782
- rab: rab<1>
- raskol: raskol<EY12035>; raskol<EY14562>; raskol<CA06772> PMID:17194782; 1 more
- hiw: hiw<ND8> PMID:10839352
- Shaw: Shaw<MI01735> PMID:25824290
- brm: brm<d00415>
- nopo: nopo<Exc142> PMID:19141674
- Ugt302E1: Ugt302E1<EY09968>
- Snap25: Snap25<hs.PW> PMID:10575024
- Indy: Indy<EY01458>; Indy<25>; Indy<EY13297>; 1 more
- 2L1296: 2L1296<2L1296> PMID:17603107
- Zw: G6pd<Δ47> PMID:19307608; G6pd<n3>; G6pd<Δ10> PMID:19307608; 4 more
- wit: wit<LA00504>
- Zwilch: Zwilch<c04101>; Zwilch<PL00428>
- dwg: dwg<1>
- PdL2B1: PdL2B1<PdL2B1> PMID:11454765
- Alp4: Alp4<c232> PMID:10628988; Alp4<c507> PMID:10628988
- CanB: CanB<d09902>
- CG45122: CG45122<P5>; CG45122<P6>
- cg: cg<CC01469> PMID:17194782; cg<EY11199>; cg<1> PMID:10976041
- ms(1)14: ms(1)14<1>
- krz (kurtz): krz<4> PMID:10880488
- Ir68a (Ionotropic receptor 68a): Ir68a<c04139>
- Nup58 (Nucleoporin 58kD): Nup58<cc16-1>
- CG15432 (uncharacterized protein): CG15432<c01492>
- Fur1: Fur1<PL00624>; Fur1<PL00566>
- Mob4 (MOB kinase activator 4): Mob4<EYΔHV1223> PMID:20392941; Mob4<EYΔL307> PMID:20392941
- fs(1)Yb: fs(1)Yb<72>
- CG3626: Pdpr<f02285>
- Mul1: Mul1<A6> PMID:24898855; Mul1<EY12156>
- GstE1: GstE1<e00657>
- lncRNA:CR44344: lncRNA:CR44344<KO> PMID:27516619
- CG17118: CG17118<f07762>
- nAChRalpha5: nAChRα5<MI05549> PMID:25824290
- CG30016: CG30016<f02466>
- Apl: Apl<PL00043>
- CCAP-R: CCAP-R<MI05804-GFSTF.1> PMID:26102525
- CG32547: GulpR<f06408>
- mwh: mwh<1>
- CG3589: CG3589<f05097>
- Trhn: Trhn<c01440>
- Mod(var)1485: Mod(var)1485<1485> PMID:11901117
- Hmt4-20: Hmt4-20<174> PMID:18493056; Hmt4-20<BG00814> PMID:15145825; Hmt4-20<EY07422>; 1 more
- fb: fb<1>
- CG17724: CG17724<EY13275>
- CG18749: CG18749<e03518>
- slf: slf<c02010>
- PGRP-SC1b: PGRP-SC1b<Z2-4761> PMID:16407137
- CG46059: CR17567<KO> PMID:27516619
- tnc: tnc<81b> PMID:22876194
- spen: spen<MI07821> PMID:25824290; spen<k07721-rev> PMID:12783785; spen<EY12567>; 1 more
- Ant2: Ant2<EY08924>
- CG12674: Paf1L<FS1> PMID:39332828
- Med: Med<c5>; Med<15> PMID:9502722; Med<c7>; 2 more
- ari-1: ari-1<T-GFSTF.0> PMID:29689197; ari-1<EY08909>
- GTD74-236: GTD74-236<GTD74-236> PMID:11156992
- CG17712: CG17712<f05481>
- gl(2R)279-37: gl(2R)279-37<2R-279-37>
- scpr-B: scpr-B<e00007>
- Eip63F-1: Eip63F-1<d01762>
- Mpv17: Mpv17<f00774>
- CG30393: CG30393<c05001>
- nkg: nkg<3915> (adult stage) PMID:9550716
- Chrac-14: Chrac-14<KG01051> PMID:24703848
- Gabat: Gabat<PL00338>
- dpr12: dpr12<MI01695> PMID:25824290
- CG16782: CG16782<f06392>
- Zaf1 (ZAD and Architectural Function 1): Zaf1<Δ> PMID:30987444; Zaf1<Δ> PMID:31706027
- HHEX (Hematopoietically expressed homeobox): HHEX<e01316>
- CG15443 (uncharacterized protein): CG15443<e03827>
- asun: asun<f02815> PMID:19357193
- Sirt4: Sirt4<white+1> PMID:29378963
- Gmap: Gmap<CC00492> PMID:17194782
- Dif (Dorsal-related immunity factor): Dif<1> PMID:10843389; Dif<LA00958>
- REPTOR-BP: REPTOR-BP<c02273>
- acd(2)5N29 (auditory courtship defective 5N29): acd(2)5N29<5N29> PMID:9405700
- Mod(var)1309: Mod(var)1309<1309> PMID:11901117
- CG32248: CG32248<c04942>
- casp: casp<K551R> PMID:32760885; casp<c04227>
- mir-958 (mir-958 stem loop): mir-958<KO> PMID:25535920
- E(rst)B6: E(rst)B6<B6> PMID:10978286
- RpL12: RpL12<K3Y> PMID:35981051
- Obp44a: Obp44a<f02697>
- mtd: mtd<EY04695>; mtd<3>; mtd<MI02920> PMID:31785787; 1 more
- a(1)48: a(1)48<51>; a(1)48<50>; a(1)48<48>
- Neurl4: Neurl4<EY12221> PMID:26116656; Neurl4<Δ1> PMID:26116656
- SmydA-3: SmydA-3<e02595>
- NijA: NijA<D3> PMID:23028562
- CG5938 (uncharacterized protein): CG5938<c02218>
- ifm(2)RS9: ifm(2)RS9<1>
- kni: kni<ri-XT2> PMID:9753669; kni<ri-92f> PMID:12466192; kni<d10922>; 3 more
- brun: brun<3D12> PMID:31296556; brun<Z0704> PMID:19934220; brun<105> PMID:29273580; 2 more
- lncRNA:CR44081: lncRNA:CR44081<KO> PMID:27516619
- snama: snama<c00805>
- O-fut1: Ofut1<c02264>
- btl: btl<mCherry.endo> PMID:30328809; btl<6-81> PMID:9374395; btl<6-81> PMID:9012491
- limbo: limbo<1> PMID:7857635
- Gcna: Gcna<EY10359>
- slo: slo<f05915>; slo<4> PMID:7666207; slo<MI04413> PMID:25824290; 1 more
- 14-3-3zeta: 14-3-3ζ<EY06147>; 14-3-3ζ<NP0863> PMID:19665025; 14-3-3ζ<R2> PMID:8938125; 10 more
- lncRNA:TS12: lncRNA:TS12<KO> PMID:27516619
- lili: lili<EY06164>
- CG16986: CG16986<f06804>
- CG17931: CG17931<EY09918>; CG17931<F1>; CG17931<F15>
- in: in<G5> PMID:10581285; in<X2> PMID:10581285; in<R3> PMID:10581285
- CG43367: CG43367<f03050>
- Or85d: Or85d<f05736>
- Vm32E: Vm32E<f06827>
- Ptp99A: Ptp99A<EY08245>; Ptp99A<02>; Ptp99A<1> PMID:18356078
- veli (veli): veli<54> PMID:18177979; veli<GE20172> PMID:18177979; veli<66> PMID:18177979
- Acsx2 (Acyl-CoA synthetase X2): Acsx2<c03091>
- CRAT: CRAT<e01463>
- Lint-1: Lint-1<d10843>; Lint-1<1> PMID:29511022
- Su(var)304: Su(var)304<304> PMID:19057646
- sofe (sister of feo): sofe<EY05127>
- pirk: pirk<EY00723> PMID:18692774
- ldbr: ldbr<d00740>
- Nup44A: Nup44A<Δ15> (recessive) PMID:21521741; Nup44A<Δ15> PMID:36577058
- l(3)S024020a: l(3)S024020a<S024020a> PMID:9409831
- bdwf: bdwf<EY03827>
- fend: fend<B23> PMID:11984842
- if: if<N> PMID:9539430; if<3> PMID:9755209; if<1> PMID:9539430; 1 more
- pnr: pnr<VX5> PMID:8807299; pnr<f04283>; pnr<VX3> PMID:8807299; 3 more
- Septin2: Septin2<2> PMID:24433211; Septin2<1> PMID:24433211; Septin2<CB05018> PMID:17194782; 1 more
- CG10600: CG10600<d07626>
- E2f1: E2f1<i1> PMID:10197983; E2f1<164> PMID:9418862; E2f1<164> PMID:8674433; 8 more
- HDAC6: HDAC6<KO> PMID:32589908; HDAC6<KO> PMID:20444973; HDAC6<EY09607>
- pdgy: pdgy<MI04730-GFSTF.0> PMID:25824290; pdgy<BG02662> PMID:22275878; pdgy<MI04730> PMID:25824290; 1 more
- Ass: Ass<f03391>
- LamC: LamC<R401K.hs> PMID:15965247
- CG12134: CG12134<e02634>
- CG1273: CG1273<c06297>; CG1273<e04471>
- CG8197: CG8197<e02585>
- CG34126 (uncharacterized protein): CG34126<f05168>
- HisCl1: HisCl1<EP73547> PMID:16822982
- jok: jok<1> PMID:9539434
- Cyp313a2: Cyp313a2<e01417>
- ms(2)985: ms(2)985<985> PMID:1576968
- MESK1: MESK1<EP980> PMID:11063696
- eIF4G2: eIF4G2<BR21-37> PMID:17611220; eIF4G2<nc32>; eIF4G2<unspecified> PMID:17611220; 1 more
- nau: nau<188> PMID:11237466
- CG4455: CG4455<k04216>
- CG11322: CG11322<KO> PMID:31839537
- CG3939: CG3939<CA07562> PMID:17194782
- lncRNA:CR45174 (long non-coding RNA:CR45174): lncRNA:CR45174<KO> PMID:27516619
- CG17549: CG17549<LA00127>
- qtc: qtc<d00941>
- CG15743: Bpnt2<e02449>
- Tgi: Tgi<e01789>
- hry: hry<PLDLS:AAAA.Hsp83> (male) PMID:9892668; hry<2> PMID:17246301; hry<1> PMID:8923297; 5 more
- BG02439: BG02439<BG02439> PMID:17028343
- mal: mal<28> (male); mal<F1>; mal<27> (male); 9 more
- CG11898: CG11898<e03595>
- bun: bun<M15> PMID:19328837; bun<EY11024>; bun<B-181A> PMID:18226226; 4 more
- E(faf)bE160: E(faf)bE160<bE160> PMID:9332974
- Kank: Kank<Δ> PMID:25203404
- CG7806: CG7806<EY15057>
- CG1792 (uncharacterized protein): CG1792<f06161>
- CG42518: CG42518<S4>; CG42518<S6>
- CG7139: CG7139<MI03390-GFSTF.0> PMID:26102525
- Ret: Ret<ko> PMID:30157422; Ret<LM1> PMID:29361562; Ret<LM2> PMID:29361562; 1 more
- Mod(var)177: Mod(var)177<177> PMID:11901117
- gammaSnap2 (gamma Soluble NSF attachment protein 2): γSnap2<f06990>
- Kdm4A: Kdm4A<KG04636> PMID:19061644; Kdm4A<KO> PMID:28701701; Kdm4A<Δ> PMID:23195220; 1 more
- CG8086: CG8086<f03214>
- Gp210: Gp210<EY02156>; Gp210<MI00315-GFSTF.1> PMID:25824290
- porin: porin<A2> PMID:20949033; porin<2rev3> PMID:12207222; porin<f03616>
- CG14322: CG14322<EY14740>; CG14322<EY12537>
- ine: ine<d07155>
- Tspo: Tspo<EY00814> PMID:24977274
- PXo: PXo<PL00048>
- Cep290: Cep290<BG02326> PMID:17028343
- oculi-rugosissimi: oculi-rugosissimi<1>
- BG02320: BG02320<BG02320> PMID:17028343
- CG3436: CG3436<LA00324>
- PPO1: PPO1<GM95> PMID:9238517; PPO1<Δ> PMID:24788090; PPO1<Bc> PMID:7568155
- pxb: pxb<37-2> PMID:12128201
- MESR6: MESR6<LA00259>; MESR6<EP3142> PMID:11063696
- Psa: Psa<unspecified> PMID:11819115
- CG3630: CG3630<e03606>
- CG5500: CG5500<f01962>
- AcCoAS: AcCoAS<f03474> PMID:19951294; AcCoAS<EY12601>
- cGlr2 (cGAS-like receptor 2): cGlr2<KO> PMID:34261128
- dpy: dpy<ov51f>
- CG2247: CG2247<e02382>; CG2247<EY08804>; CG2247<EY11232>
- nonC: nonC<7-10-2> PMID:22740637; nonC<6B> PMID:22740637; nonC<A6> PMID:22740637; 10 more
- p53: p53<EY14108>; p53<EY09278>; p53<MI01307> PMID:25824290; 9 more
- melt (melted): melt<EY08351>
- wun: wun<EY11935>; wun<EP2607> PMID:11222152
- CG8089: CG8089<EY08129>
- nej (nejire): nej<UAS.cMa> PMID:11094082; nej<EP1149> PMID:10774723; nej<EP1179> PMID:10774723
- mer-on-3: mer-on-3<que>
- Atx-1: Atx-1<f01201>
- CG11617: CG11617<e00462>
- Gr28b: Gr28b<c01884>
- tadr: tadr<d03356>; tadr<1> PMID:19074021
- lncRNA:CR42657: lncRNA:CR42657<KO> PMID:27516619
- CG1092: CG1092<c01553>
- Gprk1: Gprk1<KO> PMID:19850026
- Hsp70Aa (Heat shock protein 70 Aa): Hsp70Aa<EY09953>
- dpr11: dpr11<MI01743> PMID:25824290; dpr11<PL00378>; dpr11<EY06824>; 2 more
- Lasp (lasp): Lasp<1> PMID:18655828
- fla: fla<1> (male)
- Tre1: Tre1<Δ25> PMID:22178499; Tre1<Δ10> PMID:22178499; Tre1<Δ28> PMID:22178499; 1 more
- Osi8: Osi8<1> PMID:36217142
- Mettl4 (Methyltransferase like 4): Mettl4<c00109>
- dl: dl<K382R> PMID:35567478
- Rab9: Rab9<EYFP> PMID:25942626; Rab9<CRISPR> PMID:33666175
- Cog7: Cog7<z-4495> PMID:22946051; Cog7<z-5797> PMID:22946051; Cog7<z-2805> PMID:22946051
- cnc: cnc<A.hs> PMID:9778513; cnc<PL00139>
- MCPH1: MCPH1<d1> PMID:17895363; MCPH1<EY11307>; MCPH1<EY11307> PMID:17895362; 1 more
- saw (sawtooth): saw<1>
- TM9SF4: TM9SF4<k07245> PMID:10471707; TM9SF4<1> PMID:18796536
- Rgk3: Rgk3<MI04101-GFSTF.1> PMID:26102525
- f: f<Ee17> (male) PMID:7513798; f<Ee13> (male) PMID:7513798; f<51b>; 17 more
- Rab10 (Rab10): Rab10<CRISPR> PMID:33666175; Rab10<EYFP> PMID:25942626
- Thor: Thor<k13517> PMID:10811906; Thor<k13517> PMID:8725239; Thor<2> PMID:36450258; 6 more
- C15: C15<1> PMID:15680373
- stwl: stwl<CB05223> PMID:17194782; stwl<s9999>; stwl<j6C3>; 3 more
- CAP: CAP<42b> PMID:23293294; CAP<CA07185> PMID:17194782; CAP<EY16176>; 3 more
- Rsph4a: Rsph4a<Δ409> PMID:31281031
- CG14005 (uncharacterized protein): CG14005<EY00848>
- CG42381 (uncharacterized protein): CG42381<Q6>; CG42381<Q3>
- CG17841: CG17841<EY01720>
- CG4022: CG4022<c05627>
- CG8520: CG8520<EY09481>
- Eato: Eato<f02254>
- CG42675 (uncharacterized protein): CG42675<e01961>
- Swim: Swim<EY09931>
- Idh: Idh<GE9298> PMID:28827794; Idh<EY10539>
- wupA: wupA<hdp-5> PMID:15075240; wupA<hdp-3> PMID:15075240; wupA<M6> PMID:15075240
- gfzf: gfzf<CL1027> PMID:31101394
- Jra: Jra<mNeonGreen> PMID:41325467
- Socs36E: Socs36E<178> PMID:23583584; Socs36E<PZ1647> PMID:19797664; Socs36E<EY06665> PMID:19083999; 3 more
- pall: pall<ko> PMID:25533207; pall<CB02131> PMID:17194782
- CG15236: CG15236<d01980>
- Ptp69D: Ptp69D<20> PMID:12807778
- CG14007: CG14007<f07713>
- Rbp1-like: Rbp1-like<e03624>; Rbp1-like<NP0295> PMID:31292260
- Swip-1: Swip-1<EY08031>
- ps: ps<N33> PMID:11784037; ps<ΔRLTS> PMID:28525754
- CrebB: CrebB<EY04780>; CrebB<S162> (recessive) PMID:16009936
- Datp: Datp<EY11972>
- Dscam3: Dscam3<MI00808-GFSTF.1> PMID:25824290; Dscam3<MI00808> PMID:25824290
- L2HGDH: L2HGDH<LA00035>; L2HGDH<f02237>
- RhoGEF2: RhoGEF2<EY08391>
- l(2)k05819: l(2)k05819<EY08271>
- Gr32a: Gr32a<KO> PMID:18641642
- Cul5: Cul5<EY21463> PMID:20123973; Cul5<EY21463> PMID:21869472; Cul5<EY21463> PMID:18698375
- CG17349: CG17349<MI00996-GFSTF.1> PMID:26102525
- 3R-64-22 (3R-64-22): 3R-64-22<3R-64-22>
- sla: sla<4> (male); sla<1> (male)
- CG14695: CG14695<e01492>
- Nt5b: Nt5b<EY16248>
- CG31388: CG31388<f05917>
- PyK: Pyk<Wee-P338> PMID:14668392
- spidey: spidey<EY08252>
- CG13377: CG13377<BG01596> PMID:17028343
- dpr9: dpr9<MI03594> PMID:25824290
- tor: tor<e00150>
- dysc: dysc<MI02729-GFSTF.0> PMID:25824290; dysc<c03838>
- Mod(rst)K35: Mod(rst)K35<K35> PMID:10978286
- Gp93: Gp93<EY06213>
- Hrb27C (Heterogeneous nuclear ribonucleoprotein at 27C): Hrb27C<GS14498> PMID:31292260
- Rab39: Rab39<EYFP> PMID:25942626; Rab39<CRISPR> PMID:35019140; Rab39<CRISPR> PMID:33666175
- lncRNA:CR43484: lncRNA:CR43484<KO> PMID:27516619
- CG12744: CG12744<EY11290>
- CG5577: CG5577<EY08509>
- l(3)neo38: l(3)neo38<CA06556> PMID:17194782
- CG11279: CG11279<PL00229>
- gl(2L)343-11: gl(2L)343-11<2L-343-11>
- Usp15-31: Usp15-31<KG04149> PMID:29050293
- mir-137: mir-137<KO> PMID:25535920; mir-137<KO> PMID:38252824; mir-137<CR> PMID:38252824
- mus316: mus316<ZIII-2640> PMID:15166149
- Pex10: Pex10<7> PMID:19933170; Pex10<10> PMID:19933170
- CG9175: CG9175<c05024>
- CG8128: CG8128<CB02087> PMID:17194782
- CG7530: CG7530<28>
- Shawl (Shaw-like): Shawl<f04377>
- ATP8A: ATP8A<MI06777-GFSTF.1> PMID:26102525
- lncRNA:TS17: lncRNA:TS17<KO> PMID:27516619
- E(rst)C41: E(rst)C41<C41> PMID:10978286
- CG17065: mel<EY06065>
- PIG-V: PIG-V<A276V> PMID:22575127
- Syx1A: Syx1A<hs.PW> PMID:10575024; Syx1A<4> PMID:8978057
- CG31870: CG31870<U7>; CG31870<U6>
- Scoop: Scoop<1>
- Atg4b: Atg4b<P0997>; Atg4b<f01043>; Atg4b<P0997> PMID:11810238
- Ing3: Ing3<EY13146>; Ing3<e00652>
- CG17560: CG17560<e03221>
- pkm (Pinkman): pkm<4> PMID:39208453; pkm<2> PMID:39208453
- Psc: Psc<CB05083> PMID:17194782
- muskelin: muskelin<f04338>
- park: park<Δ21> PMID:15073152; park<25> PMID:38273330; park<25> PMID:33170836; 1 more
- Spt6: Spt6<CA07692> PMID:17194782
- lncRNA:iab4: lncRNA:iab4<125> PMID:1352698; lncRNA:iab4<166> PMID:1352698; lncRNA:iab4<45> PMID:1352698; 1 more
- RNF220: Rnf220<EY05758>
- lncRNA:CR44412: lncRNA:CR44412<KO> PMID:27516619
- Nct: Nct<PIE-6> PMID:16415372
- BG01084: BG01084<BG01084> PMID:17028343
- tra2: tra2<CC01925> PMID:17194782
- C8-3-37: C8-3-37<C8-3-37>
- trbd: trbd<Delta> PMID:18281465
- CG32432: CG32432<f02670>
- CG32815: CG32815<e03617>
- loco: loco<P283> PMID:15937221; loco<P452> PMID:15937221; loco<rC56>; 1 more
- stnA: stnA<15> PMID:10407025
- Smg6: Smg6<91a> PMID:22740637; Smg6<2a> PMID:22740637; Smg6<292> PMID:22740637
- bisc: bisc<Δ> PMID:34905536
- Chd64: Chd64<CB03690> PMID:17194782
- srl: srl<EY05931>; srl<KG08646> PMID:41343573
- XNP: XNP<8> PMID:20154359; XNP<9> PMID:20154359; XNP<406> PMID:19706533; 3 more
- MRG15: MRG15<ex1> PMID:16816423
- GstO1: GstO1<LL04542> PMID:30347459
- alphaSnap: αSnap<M4> PMID:15102912; αSnap<EY06922>
- cno: cno<ΔDIL.GFP> PMID:38323935
- mad2: mad2<Δ> PMID:17417628
- Rala: Rala<35d> PMID:17000765; Rala<h1> PMID:18552769; Rala<94c> PMID:17000765; 2 more
- nAChRalpha3: nAChRα3<Δ1020> PMID:33548485
- amrt: amrt<Δ> PMID:34905536
- E(rst)C137: E(rst)C137<C137> PMID:10978286
- noc: noc<TE35B> PMID:10471707
- CG6006: CG6006<d09073>
- oaf: oaf<W45> PMID:15545659; oaf<8.32> PMID:7768442; oaf<6.31> PMID:7768442; 5 more
- Pits: Pits<CA06844> PMID:17194782; Pits<SK2> PMID:32122936; Pits<94> PMID:27622813; 5 more
- Bfc: Bfc<ko> PMID:34860835
- Ki: Ki<S>
- CG2225: CG2225<EY11545>
- CG16890: CG16890<e02098>
- sli: sli<k04807b> PMID:15525663
- Cks30A: Cks30A<HG24> PMID:16033797; Cks30A<KO> PMID:16033797; Cks30A<RA74> PMID:16033797
- CG7778 (uncharacterized protein): CG7778<d00356>
- dsh: dsh<6> (dominant) PMID:24303071; dsh<1> PMID:8575310; dsh<ΔPDZ> PMID:35542970; 7 more
- sxc: sxc<R313P> PMID:35500025; sxc<A348T> PMID:35500025; sxc<L283F> PMID:35500025; 3 more
- CG3430: CG3430<EY09811>
- CG13884: CG13884<EY12682>
- su(dpy[ov]): su(dpy<ov>)<1>
- Mcm6: Mcm6<K1214> PMID:11854416
- Tmx3: Tmx3<EY06082>
- CG2076 (uncharacterized protein): Tmbim5<e02315>; Tmbim5<KO> PMID:40973741
- Fibp: Fibp<e02868>
- CG8389 (uncharacterized protein): CG8389<f03200>
- S6KL: S6KL<EY10051>; S6KL<EY06723>; S6KL<EY03103>; 2 more
- ohgt: ohgt<Ex2> PMID:27702999
- CG1275 (uncharacterized protein): CG1275<EY08817>
- Pi4KIIalpha: Pi4KIIα<c02099>
- beat-IV: beat-IV<MI05715> PMID:25824290; beat-IV<MI05715-GFSTF.1> PMID:25824290
- to (takeout): to<c00632>
- sqd: sqd<CB02655> PMID:17194782
- ymp: ymp<EY07912>
- yin: yin<d02176>
- Ifrd1: Ifrd1<CA07748> PMID:17194782; Ifrd1<EY11632>
- CG14195: CG14195<EY05902>
- mir-279: mir-279<ex117> PMID:26042831
- Ser: Ser<1> (recessive); Ser<1> PMID:9071590
- CG10444: CG10444<EY08905>
- MTA1-like: MTA1-like<MI01790> PMID:25824290; MTA1-like<EY10750>; MTA1-like<MI01790-GFSTF.1> PMID:26102525
- dgt4: dgt4<f06125>
- mEFTu2: mEFTu2<f00932>
- sm: sm<MI04033-GFSTF.1> PMID:25824290; sm<CC00233> PMID:17194782; sm<EY07191>; 1 more
- Pli: Pli<CB03040> PMID:17194782
- prt: prt<1> PMID:22017990
- CG13946: CG13946<f04199>
- Synj: Synj<RQ> PMID:28331029
- mbl: mbl<chst-exC100> PMID:19169922; mbl<chst-exS14> PMID:19169922; mbl<chst-exC71> PMID:19169922; 5 more
- Zw10: Zw10<abe>
- hth: hth<Meis1-P1> PMID:9463350
- Cep97: Cep97<Δ> PMID:32589908
- Rab4: Rab4<EYFP> PMID:25942626; Rab4<Gal4-KO> PMID:33666175
- Ubi-p63E: Ubi-p63E<Z3-4216> PMID:23884444; Ubi-p63E<Z3-3969> PMID:23884444; Ubi-p63E<12c> PMID:23884444; 3 more
- sip2: sip2<7> PMID:30726162
- flfl: flfl<EY03622>
- CG5953: CG5953<EY09491>
- wrl: wrl<1>
- gem: gem<EY05860>
- costakink: costakink<1> (male)
- Mtl: Mtl<Δ> PMID:11919634; Mtl<Δ> PMID:11919635; Mtl<f07113>; 1 more
- spir: spir<MI05646> PMID:25824290
- CG14687 (uncharacterized protein): CG14687<c02737>
- RPA1: RPA1<c01306>
- CG11596: unmet<KO> PMID:38514639
- SREBP: SREBP<189> (conditional) PMID:19015545
- ewg: ewg<1> PMID:8388540; ewg<1> PMID:8565844
- Surf4: Surf4<EY13994>
- Topors: Topors<AA> PMID:14871887
- Tsr1: Tsr1<EY15867>
- loaf: loaf<PL00510>; loaf<Δ20> PMID:34003117; loaf<PL00129>; 1 more
- Rab11: Rab11<93Bi> PMID:27053665; Rab11<93Bi> PMID:17914057; Rab11<EYFP> PMID:25942626
- CG3565: CG3565<e04197>
- CG9662: Ostc<f06279>
- 146y: 146y<146y> PMID:11777172
- CG32679: CG32679<EY10191>
- danr (distal antenna-related): danr<ex35> PMID:12571108
- CG15561: CG15561<ctrl> PMID:18061561
- CG3191: CG3191<e02435>
- CG18853: CG18853<EY10700>
- Pepck2: Pepck2<e03788>
- CG7231: CG7231<EY11884> PMID:16951053; CG7231<EP2510> PMID:17289352; CG7231<EY11884>
- Dronc (Death regulator Nedd2-like caspase): Dronc<EY12339>; Dronc<EY08574>; Dronc<Act.GFP,Tag:MYC> PMID:33135280
- CG13319: CG13319<e02594>
- db: db<1> (female)
- Hayan: Hayan<1> PMID:22227521
- CG9016: CG9016<d08241>
- CG31465: CG31465<c01035>
- UQCR-C1: UQCR-C1<EY10998>
- Mt2: Mt2<GS12412> PMID:15533947; Mt2<105> PMID:19412177; Mt2<99> PMID:20679393; 1 more
- mir-988: mir-988<KO> PMID:25535920
- CG6805: CG6805<EY06305>
- Act88F: Act88F<6> PMID:9880332
- mdu: mdu<EY02042>
- CG34325: CG34325<f05802>
- CG16717: Mpped<KO> PMID:37733787
- Oce: Oce<1>
- E(rst)A5: E(rst)A5<A5> PMID:10978286
- E(rst)C45: E(rst)C45<C45> PMID:10978286
- CG15120: CG15120<c01671>
- ro (rough): ro<X3.1> PMID:7915131; ro<CC1.2> PMID:7915131; ro<C2.3> PMID:7915131; 1 more
- abt: abt<1> (male)
- MTF-1 (Metal response element-binding Transcription Factor-1): MTF-1<53-1R> PMID:12505988; MTF-1<140-1R> PMID:12505988; MTF-1<61-2R> PMID:12505988
- arg: Arg<CB03579> PMID:17194782; Arg<elav-4> PMID:10878001; Arg<MI04492-TG4.1> PMID:38416643
- lncRNA:TS8: lncRNA:TS8<KO> PMID:27516619
- CG5608: CG5608<d05045>
- Tet: Tet<del-CXXC> PMID:25936838
- Brd: Brd<CB02665> PMID:17194782; Brd<3rv1> PMID:8660866; Brd<Prv3> PMID:8660866; 4 more
- wapl: wapl<Scim> PMID:11290718
- Lrch: Lrch<T1-36C>
- sona: sona<c05320>
- Imp: Imp<KH1>; Imp<CB04573> PMID:17194782; Imp<KH4>; 4 more
- PlexA: PlexA<Δcyto-HA> PMID:38738602
- chico: chico<1> PMID:21464442; chico<1> PMID:11292874; chico<flp147E> PMID:10399915; 1 more
- nAChRalpha7: nAChRα7<PΔL1> PMID:16494528; nAChRα7<EY10801>; nAChRα7<PΔ14G> PMID:16494528; 5 more
- mfas: mfas<MI11275-GFSTF.2> PMID:26102525
- Prim2: Prim2<j10B2Δ15> PMID:11102374; Prim2<j10B2Δ13> PMID:11102374; Prim2<j10B2Δ14> PMID:11102374
- Cyp304a1: Cyp304a1<PL00025>
- ftz-f1: ftz-f1<282> PMID:9020363; ftz-f1<2-2> PMID:10078197; ftz-f1<BG01883> PMID:17028343; 3 more
- Pex6: Pex6<EY09695>
- elB (elbow B): elB<c01007>; elB<EP2039> PMID:12117809; elB<3.3.1> PMID:14757638
- p38a: p38a<1> PMID:21829386; p38a<1> PMID:15514678; p38a<1> PMID:19917724
- Agpat2: Agpat2<EY06832>; Agpat2<EY11577>
- Awh: Awh<1> PMID:8582291
- ms(1)4: ms(1)4<1>
- E(rst)H42: E(rst)H42<H42> PMID:10978286
- whd: whd<7> PMID:18521119; whd<3> PMID:18521119; whd<5> PMID:18521119; 11 more
- nudC: nudC<PL00045>
- Idh3b: Idh3b<EY00276> PMID:21075834
- bond: bond<e03675>; bond<unspecified> PMID:18804373
- CG9967: CG9967<5L>
- Kmn1: Kmn1<f06049>
- Cyp12a4: Cyp12a4<f00523>
- red: red<C1> (recessive)
- cpo: cpo<1> PMID:1644278; cpo<v3> PMID:1644278; cpo<v2> PMID:1644278; 3 more
- eIF4E5 (eukaryotic translation initiation factor 4E5): eIF4E5<B8b> PMID:36695474; eIF4E5<D19a> PMID:36695474; eIF4E5<B8a> PMID:36695474
- Cdc7: Cdc7<EY07177>; Cdc7<EGFP> PMID:29746464
- snRNA:U1:21D: snRNA:U1:21D<Δ> PMID:37917726
- Mod(var)1322: Mod(var)1322<1322> PMID:11901117
- Mod(var)1328: Mod(var)1328<1328> PMID:11901117
- CG10063: CG10063<e01749>
- Arp53D (Actin-related protein 53D): Arp53D<KO> PMID:34282725
- Vha16-2: Vha16-2<c05245>
- bwa: bwa<2> PMID:21148295; bwa<1> PMID:21148295; bwa<e02081>; 1 more
- Ptp61F: Ptp61F<f06926>; Ptp61F<LA00327>; Ptp61F<Δ> PMID:23339871; 1 more
- Gr64a: Gr64a<GE24923> PMID:17715294
- Klp68D: Klp68D<EY00199>
- CG13699 (uncharacterized protein): CG13699<c04491>
- CG4854: CG4854<f02794>
- CG31205: CG31205<f05726>
- tub: tub<ptub462> PMID:9405646; tub<EY12337>; tub<e03259>
- jigr1: jigr1<EY06847>; jigr1<14b>
- Kdm2: Kdm2<KG04325> PMID:25016215; Kdm2<d02926> PMID:25016215; Kdm2<EGFP> PMID:30233643; 12 more
- Nbr: Nbr<EY04057>; Nbr<EY04057> PMID:22055293
- nemy: nemy<26.2> PMID:26237434; nemy<EY00991>; nemy<45> PMID:26237434
- Sema5c: Sema5c<E215> PMID:11458392; Sema5c<E77> PMID:11458392; Sema5c<K175> PMID:30827914; 1 more
- CG4972: CG4972<EY12822>
- CG11317: CG11317<c01160>
- CG7402: CG7402<c02441>
- a(3)48: a(3)48<1>
- PAN3: PAN3<EY12470>
- lncRNA:CR43862: lncRNA:CR43862<KO> PMID:27516619
- CG10286: CG10286<EY08431>
- CG8236 (uncharacterized protein): CG8236<PL00563>
- twf: twf<EP3701> PMID:11724820
- scu: scu<f05851>
- CG33322: CG33322<f00115>
- CG3342: CG3342<f02379>
- Prx4: Prx4<f01922>
- LKRSDH (Lysine ketoglutarate reductase/saccharopine dehydrogenase): Lkrsdh<EY10762>; Lkrsdh<f02099>
- ball: ball<EP863> PMID:16301329
- Nrx-1: Nrx-1<Δ188> PMID:17498701; Nrx-1<Δ80> PMID:17498701; Nrx-1<Δ174> PMID:17498701; 4 more
- Dg: Dg<248> PMID:19154720; Dg<323> PMID:19154720
- Rassf: Rassf<X16> PMID:17174922; Rassf<X51> PMID:17174922; Rassf<X36> PMID:17174922; 3 more
- shep: shep<EY04794>; shep<CC00236> PMID:17194782
- eca: eca<EY10570>
- DNAlig3: DNAlig3<c03514>
- fra: fra<MI06684> PMID:25824290; fra<MI06684-GFSTF.1> PMID:25824290
- abd-A: abd-A<iab2-K> PMID:3935319; abd-A<iab4-302> PMID:1352698; abd-A<iab2-S3> PMID:1352698; 9 more
- wgn: wgn<e00637>
- caps: caps<E2-3-27>
- unc79: unc79<f03453>
- lncRNA:marge: lncRNA:marge<1> PMID:36150386; lncRNA:marge<2> PMID:36150386
- amx: amx<ΔCDS> PMID:31782145; amx<f06362>
- Tango2: Tango2<G517> PMID:36502486
